Organism: Caenorhabditis elegans
Source: Alliance of Genome Resources disease annotations
Evidence codes: IEA electronic annotation

Associated genes (1):
- algn-2 (Alpha-1,3/1,6-mannosyltransferase ALG2): implicated via orthology, IEA based on ALG2 (Hsa)

Disease: congenital disorder of glycosylation Ii
A congenital disorder of glycosylation I that is characterized by iris coloboma, cataract, infantile spasms, developmental delay and abnormal coagulation factors and has material basis in compound heterozygous mutation in the ALG2 gene on chromosome 9q22.
Identifier: DOID:0080561
Synonyms: ALG2-CONGENITAL DISORDER OF GLYCOSYLATION; CDG1I; CDG Ii; CDGIi; congenital disorder of glycosylation 1i; congenital disorder of glycosylation type 1I
Parent terms: is a congenital disorder of glycosylation type I; is a autosomal recessive disease
